# Nr1d1 (nuclear receptor subfamily 1, group D, member 1)

Organism: Mus musculus
Source: RegNetwork

Targets (38):
Bmal1, Cry1, Cry2, Elovl3, Ep300, Esr2, Esrrb, Esrrg, Hdac3, Hif1a, Hnf4a, Med1, Npas2, Nr0b1, Nr0b2, Nr1d2, Nr1h3, Nr1h4, Nr1i2, Nr1i3, Nr2c2ap, Nr2e1, Nr2f6, Nr4a1, Nr4a2,
Nr5a1, Nr5a2, Nrbf2, Per2, Ppard, Pparg, Ppargc1a, Rarg, Rorc, Rxra, Rxrb, Thrb, Vdr
